# developmental and epileptic encephalopathy 16

Organism: Xenopus tropicalis
Source: Alliance of Genome Resources disease annotations
Evidence codes: IEA electronic annotation

A developmental and epileptic encephalopathy characterized by seizure onset in the first weeks or months of life, delayed or regression of psychomotor development, and hypotonia that has material basis in homozygous or compound heterozygous mutation in the TBC1D24 gene on chromosome 16p13.

Associated genes (1):
- tbc1d24 (TBC1 domain family member 24): implicated via orthology, IEA based on TBC1D24 (Hsa), Tbc1d24 (Mmu)

Identifier: DOID:0080449
Synonyms: DEE16; early infantile epileptic encephalopathy 16; EIEE16
Parent terms: is a early infantile epileptic encephalopathy; is a autosomal recessive disease; is a developmental and epileptic encephalopathy
